# Mast cell, Undefined

Organism: Homo sapiens
Source: CellMarker 2.0
Tissue: Undefined
Condition: normal

Marker genes (24):
- SIGLEC6 (sialic acid binding Ig like lectin 6): experiment (PMID 32049054)
- IL3RA (interleukin 3 receptor subunit alpha): reported as CD123; company (PMID )
- FUT4 (fucosyltransferase 4): reported as CD15; company (PMID )
- TPSB2 (tryptase beta 2): experiment (PMID 31209336)
- CD24 (CD24 molecule): company (PMID )
- CD33 (CD33 molecule): company (PMID )
- KIT (KIT proto-oncogene, receptor tyrosine kinase): reported as CD117; company (PMID )
- CD3: company (PMID )
- ENPP3 (ectonucleotide pyrophosphatase/phosphodiesterase 3): reported as CD203c; company (PMID )
- CR1 (complement C3b/C4b receptor 1 (Knops blood group)): reported as CD35; company (PMID )
- PTPRC (protein tyrosine phosphatase receptor type C): reported as CD45; company (PMID ); experiment (PMID 31209336)
- IL6R (interleukin 6 receptor): reported as CD126; company (PMID )
- FCER2 (Fc epsilon receptor II): reported as CD23; company (PMID )
- High affinity IgE receptor: company (PMID )
- CSF2RA (colony stimulating factor 2 receptor subunit alpha): reported as CD116; company (PMID )
- IL2RA (interleukin 2 receptor subunit alpha): reported as CD25; company (PMID )
- FCGR1A (Fc gamma receptor Ia): reported as CD64; company (PMID )
- SPN (sialophorin): reported as CD43; company (PMID )
- CD9 (CD9 molecule): company (PMID )
- IL5RA (interleukin 5 receptor subunit alpha): reported as CD125; company (PMID )
- IL33R (interleukin 33 receptor): company (PMID )
- IL2 (interleukin 2): reported as IL-2; company (PMID )
- Fc-epsilon RI-alpha: company (PMID )
- FCGR2A (Fc gamma receptor IIa): reported as CD32; company (PMID )

Cell Ontology: CL:0000097
Papers: A cellular census of human lungs identifies novel cell states in health and in asthma. Nature medicine 2019 (PMID 31209336) | Human Mast Cell Proteome Reveals Unique Lineage, Putative Functions, and Structural Basis for Cell Ablation. Immunity 2020 (PMID 32049054)
